# SKN3

Organism: Homo sapiens
Source: Harmonizome dataset DepMap CRISPR Gene Dependency
Set type: cell line
Association: gene-cell line associations by sensitivity of cell line to gene knockdown
Measurement: relative cell proliferation

Oral Cavity Squamous Cell Carcinoma cell line (Cancer Dependency Map)

Genes (1176):
PHOSPHO2, LEKR1, MROH9, ZNF345, ZNF483, DNAAF6, DEFB123, DEPDC7, ZNF880, KIAA0753, MS4A13, VNN2, RNASE12, TINAG, ZNF547, ABCC12, ARB2A, TAS2R13, PARP8, TAF9B, ZNF154, RNF180, ELAVL4, GKAP1, CD200,
USP46, TCEAL7, RASSF3, TMEM236, ZNF480, CBS, ZNF681, PNLIPRP1, SLC10A5, RO60, PI15, SLAMF1, IFIT1, CT83, TMEM42, SLCO1C1, RNASE4, GK2, ZNF175, AGR3, FGGY, CACNG3, ZNF418, CPA6, ARHGAP35,
TBK1, SCN3A, NR1D2, ZNF679, CMA1, PTCH1, F5, PPP1R42, STAT4, HR, KLRD1, DPPA4, SLC9A9, GULP1, PEG3, EIF2AK2, ZNF222, S100A10, ALDH1L2, NEK10, CTSG, TMEM182, ARMC1, ARHGAP24, CCDC91,
CALCOCO2, BZW2, IFT88, IL21, NUCB2, CEP126, ABCA6, UBE2D2, NAP1L2, OSMR, ZNF484, ZNF844, ZNF570, ZNF461, ADAM10, NHLRC3, FAM227B, CMC2, OCIAD1, DNAJB7, C8A, HMGN5, ZNF841, PRAME, MRO,
TTC8, RWDD1, MLIP, SPAM1, LRRC19, DYNC2LI1, SPATA31G1, RRH, SNX6, MSANTD4, DERA, SLC6A4, REDIC1, CETN2, MAOB, CYP2C8, MKKS, PLPP4, MCMDC2, DSC2, RMDN2, TASL, ZPLD1, STARD6, SULT6B1,
PARP2, FBXW10, ZNF429, SGCD, ECM2, HNRNPH3, RGS13, ZNF248, AKAP6, PIBF1, FYB1, TESK2, RFESD, CCNYL1, CLEC4A, TEP1, EDDM3B, DEFB121, APEX1, FAM133A, EFNB2, DAZL, SMIM20, CCDC148, EVI2A,
SMIM8, ZNF586, GLRA2, ZNF564, SLC25A40, VN1R1, PLA2G7, GLRX2, PPP3CB, IFT20, UGT3A2, NLGN1, KRTAP9-1, HDGFL3, TNMD, GADL1, KCNA4, OPRPN, APIP, MIPOL1, PNPLA8, ANKRA2, DPP4, STX3, ZNF583,
CDKL5, DNAAF4, GABRA4, HAPLN1, DSG4, CTSL, NEK7, NYNRIN, PLPP1, ERP44, ZNF189, ZNF2, RALGPS1, TMBIM4, KRTAP19-6, PANK1, NEMP2, MAEL, PLEKHA3, CSPG5, GBA2, VGLL2, ZNF99, PAM, GBP7,
TOM1L2, ABCB5, PTCD2, FBXL4, M6PR, ERAP2, MISO1, ARL1, SCEL, LSMEM1, VPS50, ZNF613, GALNT5, PLXDC2, LIPJ, ZDHHC15, GNB4, RNF133, KCNA2, IL18RAP, ASPDH, CFAP221, CCDC152, PVALB, ATL1,
STXBP6, CCR4, RXYLT1, VN1R2, SLC38A6, VAX1, MYF6, C2orf76, CLEC17A, CFHR5, PLEKHB2, CYP3A43, AFAP1, DEUP1, CHODL, LRRC52, SETDB2, SCIN, CYP51A1, PLCB4, KPTN, CUTC, SMAP2, CSNK1G3, NMRK1,
CCNB2, OMG, PIK3R3, RNASE2, CERS5, ECPAS, MITD1, ELMOD1, NWD2, ATP6V0D2, ICOS, GDNF, REP15, CPXCR1, RGS11, CFAP47, NEXMIF, ITGB3BP, KLB, MS4A6A, PIWIL1, CACNG2, KRTAP19-1, SATL1, PRRG1,
BBS12, GPR52, DCANP1, ZUP1, ST3GAL6, PLEK, TSPAN18, DENND1C, SHLD1, GALK2, PIK3R1, PPFIBP2, SRGN, RGS7BP, A2ML1, C3orf62, NHS, ZNF782, SHC3, ZNF146, BAG4, KCNIP4, DBX2, SPINT4, KERA,
SPINK14, HEXB, ZNF555, FBXO44, SLC35D2, MAGEB4, ZBTB8A, IQCB1, SKAP2, LEAP2, CC2D2A, CIBAR1, ZC3H11D, RFTN1, MAJIN, ZNF347, ATF2, CD48, ATP5MJ, RABEP1, TRMT11, CGAS, PIAS2, FKBP5, ZCCHC14,
KRT82, GBP4, TPH1, PPT2, CFL2, HS3ST5, COCH, TBATA, SNRPN, ZNF709, COLQ, ANTXR1, EPHA6, VAMP4, CYP39A1, TAS2R20, POC5, CRP, BSPH1, SEC22A, SCN10A, CACNG6, ARHGEF38, ZNF736, PABPC5,
CCDC175, SPDYA, TEX12, IFNA5, CAMTA2, TENT5D, TAS2R7, CCDC117, SMIM21, CNTRL, CRIP3, ZNF823, CACNG1, SLC22A10, ILDR2, C2orf15, FKBP7, CEP95, FAIM, UEVLD, MOCS2, HMGCS2, ZCCHC18, PRR27, SPANXN2,
UGT2B15, NIT2, ATP1B1, NOVA1, CHST10, SYCP1, UBE2B, ZNF534, COMMD1, GNAT3, ZNF665, C12orf42, SLC4A8, VGLL3, CDK19, PSMD5, TPRX1, PCDHGB1, TRMO, DEFB1, ANKMY2, NANP, ZBTB37, SEC14L2, EFCAB5,
SAA4, SAMSN1, GRAMD2B, FOLH1, STRN3, MARCKSL1, NT5C3A, EEF1AKMT1, PLCL2, CHPT1, IL1RAPL2, ARHGAP15, GCSAM, MTMR8, AMZ2, CD3E, MPPED2, NCKIPSD, LRRC39, PTRH2, ZNF280D, TEX35, FAM107B, FPR2, SYNC,
CASP3, LY96, GTF2I, MTMR10, CYP4A11, PLPPR1, AK1, TFAP2D, HEMGN, ZNF776, YIPF1, PTAFR, SCNN1G, ZNF43, FCGRT, NUCKS1, ZNF57, SULT1E1, PRKAG2, AIMP1, ZBTB41, NCOA1, MAMDC2, CAPZA3, CHMP2B,
BPIFC, SGIP1, METTL9, ST7L, CYP4F2, TCHH, WNT5A, DCAF6, NLK, DPY19L4, CSTA, IFNA10, CLVS1, RUNDC1, TYK2, FSD1L, CD200R1L, IL31, ICA1, TAS2R42, PICK1, DSEL, PDC, SCGB2A1, MS4A10,
ZNF728, RNF212B, BST1, FBXO25, TBC1D8B, ACY3, ZNF19, SOX2, UQCC5, ZNF597, DDX43, C1orf141, PARP11, SNAP25, TMIGD1, STK33, PON3, SIRPD, MS4A14, RTCA, MGAT4A, BNIP3, CHCHD7, SLC9C1, MS4A7,
RNF10, PSG6, SLC46A2, METTL21C, CLGN, MAP2K5, TRA2A, PRR16, SENP8, STPG2, ZFHX2, KLRC1, ZNF157, C6orf47, MR1, SLC6A15, RCBTB2, CHD2, PCDHGA2, CMYA5, WWP1, TMEM68, NCKAP5L, PDZRN4, AKNAD1,
LCE3C, GRB10, STK17B, ZNF426, PTGR1, C1orf54, TRIQK, FYB2, CSNK2A2, SERPINC1, ZNF808, PKHD1, TMEM50B, FAM220A, SERP1, PACRG, ZNF432, NXPH1, TSTD2, OOSP2, RBM7, COXFA4L3, SLC17A8, TSLIG2, KIF3A,
PCDHA8, PLAAT5, TMEM167B, PGM2L1, ADGRE3, OSBPL8, PAGE4, ACOXL, MAPK8, MS4A2, KISS1, NPM2, ME1, EFHB, APOBEC4, CDS1, CCDC38, PRPSAP2, COL5A1, DPCD, SAMD9L, ZNF790, TAS2R46, SLC25A17, NOSTRIN,
NCSTN, PCDHGC5, AMDHD1, ZNF160, ZNF518B, HIVEP3, FAM120AOS, PRELID2, TXNDC12, BIRC2, SNX16, TTC19, SETD9, GPR183, SPATA18, FAM169A, MMP16, LAIR2, VAMP8, ACBD7, UCHL1, FAT4, RASA1, CHP2, SLC44A3,
RAP1A, EVX2, PGBD4, PKP1, REC8, ARHGAP30, CDK14, XKR9, G2E3, TPD52L1, FAM171B, KLHL22, UCMA, WFDC10A, PGM2, SELL, ERLN, HSD17B7, ARMC2, EVI2B, HMGN3, MS4A3, RCN2, NELL2, GTF2A1L,
PACSIN3, GJA10, HESX1, ZNF772, TM9SF4, TJAP1, CFH, TMCO2, CMTM5, PRKG1, SPOP, SVEP1, TMEM138, LMX1A, PREX2, TMOD1, SNTG1, SGCG, DMTN, CDR2, ZNF582, KLF1, SLC2A13, SELENOP, SLC25A25,
SPATA17, HLA-DMA, RBMS1, TAS2R39, CCDC112, TIMD4, IRF9, HOXC4, PROKR2, AADAC, FAR2, KPNA5, KREMEN1, SLC25A21, PDZD9, NBEAL1, ADAM17, GRAMD1C, DZANK1, PCK2, RPRD1A, ATF7, ZNF641, TRADD, LRRC57,
RLIG1, GDPD1, C1orf52, USP30, COMMD8, RGS22, GLTPD2, ZNF441, HOXC6, UBAP2, GABRG1, CLDND2, TTC5, PCDHB16, SLC19A2, TMOD2, ZNF83, CRH, ORMDL2, CFAP95, ENTREP1, CCL7, OTUD4, PPP2CB, MLF1,
SCGB2A2, APOOL, SH2D1B, PKDCC, LRG1, XRCC4, TET1, GPCPD1, MAK, LHFPL1, BICD2, EPPIN, TFPI, FERRY3, KIAA1586, CTIF, UBE2V2, SUCLA2, ZNF165, ACSBG2, IFNA8, C9orf85, SREK1IP1, MCF2L2, TASP1,
CNN3, DIRAS3, GNPDA2, MUCL1, FAM168B, GCNA, GLYATL2, UBR2, EPS15L1, LTF, PSME3, USP16, GMFB, RTL4, KLHL2, KLHL5, SGCB, N4BP2L2, ARMH1, SLC44A4, IFTAP, C4orf17, TMEM178A, EIF1B, MAP2K4,
ZBTB44, SPEM2, GRK3, COPRS, ZKSCAN2, NDUFV3, ZNF91, TMT1A, DNAAF8, ANGPT1, ITIH1, NIBAN1, ZNF658, SLC16A4, CD55, NAPB, ZNF730, TTPA, GJA1, BANF2, ZNF714, ZFYVE27, RBM27, CCDC88A, PIGW,
TFG, ZNF654, IL1RAP, ADGRG1, SNX1, RRAGB, TMT1B, SARAF, KCTD9, GLRX, CTAGE1, KIAA0586, C17orf78, RGS9, B3GALNT1, BEX3, UCP1, APPL1, NDRG2, SPG11, BCAP29, DCUN1D4, KRT222, CABLES1, MMAB,
CIB3, ZNF493, KDM1B, EXOG, GABRA6, PDIK1L, ITPRID2, ENTPD7, ARMH2, KRABD1, ABCA5, PLS3, TNNI3, CABCOCO1, CCIN, PRRT2, INPP5F, DHRS7C, RASSF6, NRDC, KCNAB3, THAP2, NUDT9, RELCH, GPAT4,
TOR1AIP1, NR4A3, GUF1, ATL3, ZNF341, SLC16A7, CHI3L2, ABITRAM, PHF3, CXCR1, SNTA1, PRKCA, B4GALT4, NTMT2, PLPP3, C22orf31, EYS, PIGU, TEX55, IFT38, SETBP1, RIMS1, FCRL4, MKLN1, ATP7A,
MAPK10, ZNF75A, LPGAT1, PRKAG1, CEP295NL, TXNDC9, CEP250, ZNF677, OMD, KRT24, GLT1D1, RTKN2, SPRED2, MINDY3, TCTN3, SRPK1, MS4A12, WDR41, LRRC8C, SEMG1, CYP3A5, PLA2G5, RGS4, GEN1, DCBLD2,
DDX17, NT5DC3, PSG1, TNFSF8, ZNF667, UBE2G1, PGBD1, CYP27C1, HTRA2, RHBDD1, RGL1, KIF20B, CRIPT, RMDN3, FDCSP, THAP5, USP45, LAYN, RASL11A, RFC1, CCDC186, FAAP24, RTN1, PIAS3, FGL2,
CYP3A4, ZNF311, FAM53C, RBAK, NXPE1, POGLUT1, EPGN, CFAP69, IL27, HMGB4, ZNF439, TAF7L, CEP162, ZSCAN25, ANG, GBP5, LARGE1, FAP, SLC60A2, FAM47B, C1orf105, CACNG7, MTERF1, CCDC30, SDR16C5,
EPB41L4B, TAS2R30, DEFB129, EFHC2, ZNF594, RPS27L, HSPA12A, HMGCLL1, TCEAL1, ZNF684, HDHD5, RRAGD, HYCC1, XIRP2, CRISP2, RHOT1, PLEKHA8, COL6A6, SLC22A17, C6orf58, FLVCR2, ARMCX2, CXCL12, WDFY1, ARHGEF9,
TMEM161B, MBD3L1, CRYGB, FPGT, ANGEL2, CYSLTR1, MOB3B, NECAB3, HBB, LTN1, AP3S1, S100PBP, TMEFF2, PPP3R1, P4HA3, C11orf24, DYDC1, TP53I11, RGL4, AOPEP, PDK4, ABHD10, CNN1, CNBD2, ZNF486,
CYP2D6, LARGE2, GALNS, ZNF816, FAM228A, C1S, TMC2, ASXL1, CCDC181, DIP2B, TBX5, DERL2, CCDC190, ABCA8, HCAR1, SULT1C2, TIA1, SMIM18, SLC12A6, C21orf140, P2RY10, HGD, BRS3, GSTO1, MTX2,
CLPB, IFI16, OTOR, SECISBP2, SLC16A12, MPRIP, ZBP1, ZNF25, AQP9, NAA16, HENMT1, GPBP1L1, FASTKD2, NECAB2, ERV3-1, RC3H1, ZNF300, GLMN, SERTAD3, C5orf22, FBXO43, LIPI, KRT13, TERB2, PDE11A,
NPY1R, HIBADH, C16orf96, LRRTM1, DDR2, CYSLTR2, SLC49A4, RDX, TNP1, CD47, SCARB2, FKBP15, UBXN2B, LRRC37B, AP4S1, CYP4F3, NDUFAF2, SLC35F5, EIF4G3, ATP2A1, ZNF519, CNTNAP3B, MSH6, SLC7A8, SDCBP,
RTL5, ZNF578, IGLL5, RSBN1, ARID5B, ZNF211, SLC25A24, ITPKA, CORO2A, SH3BGRL, ZNF148, HYAL4, CETN3, HMGCL, ZBED8L, DNASE2B, LYSMD3, TAF4B, ERBIN, AUH, ATG13, TRIM59, MAPK1IP1L, ZNF474, TNFSF18,
RIOK3, CBX3, TBC1D5, CDIP1, SCAND3, BDH2, VPS36, EPB41L5, SERINC3, ZNF320, CILP, FTO, CBX4, FAM110B, TOB1, PCSK5, FXR1, SAT2, OFD1, LCT, CRYBA1, ITGB8, MX1, ZNF837, C20orf96,
THAP6, DMAC2, OTUD6B, ATP5PF, TBC1D17, ALMS1, RRP8, PELI1, ANKIB1, ITM2B, ADGRE1, NTAQ1, ISM1, LUZP4, JPT1, ZNF577, SPP1, DRAM2, FREY1, MANSC4, RCAN2, VCAN, PLA2R1, TENT2, RAB4B,
CD302, GLIPR1, CDADC1, CCDC12, DIAPH2, PACRGL, DIPK1A, TAOK1, CYLC1, PTEN, TMC5, ZCCHC3, PLVAP, ZNF223, KDELR1, BARX2, SAMTOR, TAS2R10, ERI2, ZDHHC7, PENK, GABRA1, S100A12, RNASET2, NDEL1,
MIA2, CD96, PTH2R, ATRAID, IL37, VANGL1, ZC3H15, EVI5, SEL1L2, HYDIN, TBC1D32, TEX19, GPR34, RCSD1, ZFP62, HCK, WWOX, LACC1, SWT1, POLQ, PLEKHF2, GORASP1, ZNF502, TMEM215, FUCA2,
ART4

Link: https://depmap.org/portal/cell_line/ACH-002305
